Organism: Homo sapiens
Source: ChEA3 tissue library, retina
Content: genes co-expressed with the factor in samples of this tissue

Co-expressed genes (300):
PIP5K1C, ALG12, TMEM184B, NCOR2, PIK3R2, CLPTM1, FGFRL1, ABR, TBC1D10B, SCAMP4, LMF1, ZDHHC1, GPR137, GPAA1, NFIX, PDK2, MMP15, PAK4, DGCR2, ATP13A1, NUCB1, FAM234A, ERF, VPS18, TMEM151A,
BAIAP2, SLC4A2, LRFN3, BSG, TOM1, PLXNB3, SPNS1, GDF1, DNAJC4, CD276, PSKH1, ABCD1, WDR24, ABCA2, PTPN23, TPRN, TM7SF2, LGALS3BP, NHERF1, PRDM16, SHISA5, NAGLU, DGCR6L, CCDC106, KLHL22,
GSX2, XXBAC-BPG181B23.6, WFS1, SLC35E4, MYRF, TSC22D4, NECTIN2, ISOC2, SPNS2, ARAF, DPP7, NPAS1, SPATA20, LIPE, RHBDD3, PGAP6, BMF, ITGB4, TUBB4A, CERS1, MPND, SLC7A4, YIPF3, EEIG1, HACL2,
DHCR7, AKT2, EPHX1, CYP27A1, TSPAN10, SIRT2, TMEM205, SMIM1, MED16, FCGRT, BCR, SCARB1, RGS14, HIGD2A, ZBTB45, PEX11G, PRKCSH, TMEM109, ABHD4, TMEM143, SPHK2, MTSS2, TMEM115, GSTP1, COPE,
ZBTB47, PLD3, PLCD1, PAK6, CRB3, TMEM255A, WDR81, MAN2B1, SPNS3, CTSD, RFX1, UNC13D, SSNA1, BBLN, LRRC41, HSD17B14, ALDH4A1, TMEM191A, SNTA1, ANAPC2, SLC35A4, PI4K2A, SCAMP2, BAIAP2L2, SF3A2,
TMEM191B, IGFALS, TYR, RUSF1, GPR143, TBC1D13, GAMT, TRAPPC6A, SLC6A8, SLC19A1, CBX3P7, DVL3, MUL1, VASN, NCKAP5L, VEGFB, PLXNB2, LRRN2, SFRP5, SLC29A4, SCAMP3, ZC3H3, TXN2, DAAM2, CLDN19,
ACY1, ARSA, MFRP, IL17RE, SERPINF2, RARA, SMPD1, PLTP, AP2M1, TGFB1, SLC9A8, RENBP, MROH1, ZNF358, LRCOL1, RAB11B, ZMYND15, CYB5R3, DYRK1B, RHOBTB2, GRAMD1A, BET1L, SLC25A23, ACOX2, SSH3,
GHDC, SLC7A8, XAB2, ULK1, ACO2, MLLT1, ASPNAT, ARHGAP1, MEGF8, ST3GAL4, PRAF2, MAGED1, TRIM47, HLA-U, PGLS, GYS1, TMEM219, ITPKB, SLC5A6, COQ8B, OGDH, PTK2B, APLP1, PDPN, TNFRSF14,
NUDT14, TEX264, SLC45A2, CDKN1C, FADS2, GIT1, G6PC3, EHD3, COL9A3, HAND2, SERF2, ASMTL, ALG3, DEAF1, RAI1, MEIS3P2, LSR, CPZ, GLMP, RILP, RAB5C, KCNQ4, DOK7, TMEM214, MAP1S,
ALDH3B1, CHID1, RFTN1, TMEM141, EEFSEC, GLIS2, KLHL21, PODNL1, PYGM, RNF208, MPDU1, SLC16A8, PLPPR2, STIM1, SREBF1, CCDC97, CNPY3, AC007325.2, CYP2W1, NLRX1, JMJD8, KLK11, ABCB9, AKR7A2, AC093787.1,
CRISPLD1, ZFYVE1, METRNL, TMEM51, CTDSP1, PMEL, RP11-3K24.1, SLC2A1, GBGT1, HS1BP3, AP2A1, STX8P1, ASPG, ALDOA, SLC9A1, BABAM2, TCF25, ADAMTSL4, FIS1, BTBD2, SYNGR2, COMT, CDK18, AGTRAP, SOSTDC1,
UBXN6, RPL37P15, TMEM139, ABHD14B, DSC1, NRSN2, CLDN3, AC018755.16, NSMF, AGPAT1, SLC35D3, CLIC3, LDHAL6EP, LYPLA2, TMEM147, PTH, PTOV1, CYB5D2, PTGDS, FBXW9, PRSS33, DIPK1A, NAGA, PIGS, SLC67A1

Transcription factor: CIC (capicua transcriptional repressor)
